Organism: Mus musculus
Source: miEAA, MNDR precursor

microRNAs (5):
- mmu-mir-208a
- mmu-mir-216b
- mmu-mir-450b
- mmu-mir-463
- mmu-mir-669c

microRNA set: Phenylketonuria maternal
